GOBP_REGULATION_OF_PROTEIN_LOCALIZATION_TO_CELL_SURFACE
Homo sapiens, MSigDB 2026.2.Hs, GO biological process

regulation of protein localization to cell surface

Exact source: GO:2000008

Members (37):
HSP90AB1 TOR1A TM2D3 TNF ACTN2 COMMD1 CTNNB1 GPD1L KCNAB2 PICALM CACHD1 ARF6 STX4 RIC3 MAP1A LEPROT RAB11B RANGRF SNX33 GOPC EGF STX3 ABCA2 AKT1 RAB11FIP5
MIR520B TAX1BP3 EPHB2 HFE ABCA7 TMEM35A NEDD4L BDNF MIR520E GPM6B CAV3 TYROBP
